# cell surface

Organism: Candida dubliniensis CD36
Source: Gene Ontology annotations
Aspect: cellular component
Evidence codes: IEA electronic annotation

The external part of the cell wall and/or plasma membrane.

Genes annotated directly (1):
- ENG1 (endo-1,3(4)-beta-glucanase): located in, IEA

Identifier: GO:0009986
Synonyms: cell associated; cell bound
Parent terms: is a cellular anatomical structure
